Organism: Mus musculus
Source: miEAA, GO Annotations indirect mature

microRNAs (99):
- mmu-let-7a-5p
- mmu-let-7b-5p
- mmu-let-7e-5p
- mmu-miR-106a-5p
- mmu-miR-106b-5p
- mmu-miR-1197-3p
- mmu-miR-125a-5p
- mmu-miR-125b-5p
- mmu-miR-1264-3p
- mmu-miR-128-3p
- mmu-miR-129-5p
- mmu-miR-133a-3p
- mmu-miR-133b-3p
- mmu-miR-136-5p
- mmu-miR-149-5p
- mmu-miR-15a-5p
- mmu-miR-17-5p
- mmu-miR-1843a-5p
- mmu-miR-188-3p
- mmu-miR-190a-5p
- mmu-miR-1955-3p
- mmu-miR-1958
- mmu-miR-19b-3p
- mmu-miR-1b-5p
- mmu-miR-20a-5p
- mmu-miR-20b-5p
- mmu-miR-2183
- mmu-miR-223-3p
- mmu-miR-26a-5p
- mmu-miR-291b-3p
- mmu-miR-297a-5p
- mmu-miR-297b-3p
- mmu-miR-297b-5p
- mmu-miR-297c-5p
- mmu-miR-29a-3p
- mmu-miR-3057-3p
- mmu-miR-3064-5p
- mmu-miR-3083-5p
- mmu-miR-3085-3p
- mmu-miR-3095-3p
- mmu-miR-30a-3p
- mmu-miR-30a-5p
- mmu-miR-30b-3p
- mmu-miR-30b-5p
- mmu-miR-30c-1-3p
- mmu-miR-30c-5p
- mmu-miR-30d-5p
- mmu-miR-30e-5p
- mmu-miR-329-3p
- mmu-miR-340-5p
- mmu-miR-3473b
- mmu-miR-34b-5p
- mmu-miR-351-5p
- mmu-miR-362-3p
- mmu-miR-384-5p
- mmu-miR-425-5p
- mmu-miR-448-3p
- mmu-miR-466a-3p
- mmu-miR-466b-3p
- mmu-miR-466c-3p
- mmu-miR-466d-3p
- mmu-miR-466d-5p
- mmu-miR-466e-3p
- mmu-miR-466f-3p
- mmu-miR-466h-5p
- mmu-miR-466i-3p
- mmu-miR-466i-5p
- mmu-miR-466j
- mmu-miR-466k
- mmu-miR-466l-5p
- mmu-miR-466m-3p
- mmu-miR-466m-5p
- mmu-miR-466n-3p
- mmu-miR-466o-3p
- mmu-miR-466p-3p
- mmu-miR-466q
- mmu-miR-467f
- mmu-miR-467g
- mmu-miR-5101
- mmu-miR-5116
- mmu-miR-542-3p
- mmu-miR-544-5p
- mmu-miR-669b-5p
- mmu-miR-669h-3p
- mmu-miR-669i
- mmu-miR-669j
- mmu-miR-669k-3p
- mmu-miR-669m-5p
- mmu-miR-670-5p
- mmu-miR-672-5p
- mmu-miR-677-5p
- mmu-miR-690
- mmu-miR-694
- mmu-miR-696
- mmu-miR-741-3p
- mmu-miR-7b-5p
- mmu-miR-802-5p
- mmu-miR-876-5p
- mmu-miR-93-5p

microRNA set: miRNA-mediated gene silencing by inhibition of translation (GO:0035278)
